Gene list: complement activation, alternative pathway
Species: Homo sapiens
Database: Harmonizome dataset GO Biological Process Annotations
Description: Any process involved in the activation of any of the steps of the alternative pathway of the complement cascade which allows for the direct killing of microbes and the regulation of other immune processes. (Gene Ontology, GO_0006957)
Link: http://amigo.geneontology.org/amigo/term/GO:0006957
Set type: biological process
Association: gene-biological process associations from curated gene annotations
Measurement: association by literature curation

Genes (13):
C7 C8B CFB CFD C8G C8A VSIG4 CFP CFH C9 C3 CFHR5 C5
